DNA ligase (ATP) activity
Rattus norvegicus, Gene Ontology annotations

Catalysis of the reaction: ATP + deoxyribonucleotide(n) + deoxyribonucleotide(m) = AMP + diphosphate + deoxyribonucleotide(n+m).

Identifier: GO:0003910
Parent terms: is a DNA ligase activity
Aspect: molecular function
Evidence codes: IBA biological aspect of ancestor; IDA direct assay; IEA electronic annotation; ISO sequence orthology

Genes annotated directly (3):
- Lig4 (DNA ligase 4): enables, IDA PMID:9600082; IEA; IBA; ISO
- Lig3 (DNA ligase 3): enables, IEA; ISO
- Lig1 (DNA ligase 1): enables, IEA; IBA
